Disease: thoracic aortic aneurysm
Species: Mus musculus
Database: Alliance of Genome Resources disease annotations
Description: An aortic aneurysm that is located in the thoracic aorta.
Identifier: DOID:14004
Synonyms: thoracic aortic aneurysm and aortic dissection; THORACIC AORTIC ANEURYSM OR DISSECTION; Thoracic Aortic Aneurysms; Thoracic Aortic Aneurysms and Aortic Dissections; Thoracic Aortic Aneurysms and Dissections; thoracoabdominal aortic aneurysm
Parent terms: is a aortic aneurysm
Child terms with annotated genes: Loeys-Dietz syndrome 2 (1); Loeys-Dietz syndrome 1 (1)
Evidence codes: IEA electronic annotation

Associated genes (36):
- Acta1 (actin alpha 1, skeletal muscle): implicated via orthology, IEA based on ACT1 (Sce)
- Acta2 (actin alpha 2, smooth muscle, aorta): implicated via orthology, IEA based on ACT1 (Sce), ACTA2 (Hsa)
- Actb (actin, beta): implicated via orthology, IEA based on ACT1 (Sce)
- Actbl2 (actin, beta-like 2): implicated via orthology, IEA based on ACT1 (Sce)
- Actc1 (actin, alpha, cardiac muscle 1): implicated via orthology, IEA based on ACT1 (Sce)
- Actg1 (actin, gamma, cytoplasmic 1): implicated via orthology, IEA based on ACT1 (Sce)
- Actg2 (actin, gamma 2, smooth muscle, enteric): implicated via orthology, IEA based on ACT1 (Sce)
- Adam10 (a disintegrin and metallopeptidase domain 10): marker via orthology, IEA based on Adam10 (Rno)
- Adam17 (a disintegrin and metallopeptidase domain 17): marker via orthology, IEA based on Adam17 (Rno)
- Col1a1 (collagen, type I, alpha 1): marker via orthology, IEA based on COL1A1 (Hsa)
- Col6a3 (collagen, type VI, alpha 3): marker via orthology, IEA based on COL6A3 (Hsa)
- Cxcl10 (C-X-C motif chemokine ligand 10): marker via orthology, IEA based on CXCL10 (Hsa)
- Cxcl9 (C-X-C motif chemokine ligand 9): marker via orthology, IEA based on CXCL9 (Hsa)
- Cxcr3 (C-X-C motif chemokine receptor 3): marker via orthology, IEA based on CXCR3 (Hsa)
- Flna (filamin, alpha): marker via orthology, IEA based on FLNA (Hsa)
- Foxe3 (forkhead box E3): implicated via orthology, IEA based on FOXE3 (Hsa)
- Lox (lysyl oxidase): implicated via orthology, IEA based on LOX (Hsa)
- Mfap5 (microfibrillar associated protein 5): implicated via orthology, IEA based on MFAP5 (Hsa)
- Miat (myocardial infarction associated transcript (non-protein coding)): marker via orthology, IEA based on MIAT (Hsa)
- Mir140 (microRNA 140): implicated via orthology, IEA based on MIR140 (Hsa)
- Mir145a (microRNA 145a): marker via orthology, IEA based on MIR145 (Hsa)
- Mmp12 (matrix metallopeptidase 12): marker via orthology, IEA based on MMP12 (Hsa)
- Mmp14 (matrix metallopeptidase 14 (membrane-inserted)): marker via orthology, IEA based on MMP14 (Hsa)
- Mmp1a (matrix metallopeptidase 1a (interstitial collagenase)): marker via orthology, IEA based on MMP1 (Hsa)
- Mmp1b (matrix metallopeptidase 1b (interstitial collagenase)): marker via orthology, IEA based on MMP1 (Hsa)
- Mmp2 (matrix metallopeptidase 2): marker via orthology, IEA based on Mmp2 (Rno)
- Mmp8 (matrix metallopeptidase 8): marker via orthology, IEA based on MMP8 (Hsa)
- Mmp9 (matrix metallopeptidase 9): implicated via orthology, IEA based on MMP9 (Hsa) | marker via orthology, IEA based on MMP9 (Hsa), Mmp9 (Rno)
- Myh11 (myosin, heavy polypeptide 11, smooth muscle): implicated via orthology, IEA based on MYH11 (Hsa)
- Mylk (myosin, light polypeptide kinase): implicated via orthology, IEA based on MYLK (Hsa)
- Prkg1 (protein kinase, cGMP-dependent, type I): implicated via orthology, IEA based on PRKG1 (Hsa)
- Serpine1 (serine (or cysteine) peptidase inhibitor, clade E, member 1): marker via orthology, IEA based on SERPINE1 (Hsa)
- Thsd4 (thrombospondin, type I, domain containing 4): implicated via orthology, IEA based on THSD4 (Hsa)
- Timp1 (tissue inhibitor of metalloproteinase 1): marker via orthology, IEA based on TIMP1 (Hsa)
- Timp2 (tissue inhibitor of metalloproteinase 2): marker via orthology, IEA based on TIMP2 (Hsa)
- Timp3 (tissue inhibitor of metalloproteinase 3): marker via orthology, IEA based on TIMP3 (Hsa)

Further genes annotated to more specific terms (2):
- Tgfbr1 (transforming growth factor, beta receptor I)
- Tgfbr2 (transforming growth factor, beta receptor II)
